Relations of Homo sapiens NUBP1 in MSigDB transcription factor motif sets, through Pathway Commons

NUBP1 has its expression controlled by NRF1.